clustering
Homo sapiens, Harmonizome dataset GeneRIF Biological Term Annotations

Set type: biological term
Association: gene-biological term associations from literature-supported statements describing functions of genes
Measurement: association by literature curation

Genes (223):
ACD, ACTC1, ACTN1, AFDN, AGER, AGRN, ANK3, ANXA2, APC, APOC1, APP, ARHGEF9, ARRB2, ATG2A, ATG2B, AUP1, AURKB, BAX, BCAR1, BMPR2, BRAP, BRCA1, BSG, CAV1, CBL,
CCR6, CD2, CD2AP, CD36, CD3E, CD4, CD40, CD40LG, CD44, CD47, CD81, CD8B, CDC42, CDCP1, CDH1, CDKN2A, CEACAM5, CEACAM6, CHEK2, CIDEA, CKAP5, CLTC, CR1, CRP, CSPG4,
CTTN, CXCL14, CXCR4, CYP1B1, DIAPH1, DLG2, DLG4, DMD, DMPK, DUOX1, EFHD2, EFNB1, EGF, EGFR, EPHA4, EPHB1, ERBB2, ERG, ESR1, ESR2, F10, F7, F9, FAS, FCGR2A,
FGF2, FIS1, FLNA, FLOT2, FN1, FSHR, FYN, GABRA2, GABRG1, GABRG2, GATA1, GBA1, GBE1, GHRL, GLDN, GP1BA, GP1BB, GP6, GP9, GPHN, GPR55, GRID2IP, GUCY2D, HSD17B1, HSPA5,
ICAM1, IFNA2, IGF1, IGLL1, IGSF8, IL15RA, IL2RA, ILK, ITGA1, ITGA2, ITGA2B, ITGA3, ITGA5, ITGA6, ITGAL, ITGAV, ITGB1, ITGB3, ITGB4, ITPR3, KCNJ2, KIF23, KLRK1, KTN1, LCK,
LCP1, LDLR, LEPR, LGALS1, LGALS3, LGALS4, LGALS9, LHCGR, LSR, MAFB, MAPT, MFN2, MMP9, MPL, MSN, MT-TK, MTHFR, MYCN, NCAM1, NCK1, NFASC, NFAT5, NLRP3, ORAI1, P2RY2,
PAEP, PAK1, PALB2, PDE4D, PECAM1, PGR, PHOX2B, PICK1, PIK3CA, PKD1, PKHD1, PLAAT4, PLAUR, PLCG1, PML, PRF1, PRKCA, PROZ, PTEN, PTK2, PTPN13, PTPRC, PVR, PYCARD, RAB11A,
RAPSN, RHOQ, ROR2, RPGR, S100A10, S100A12, SARM1, SATB1, SCRIB, SDC4, SELE, SELPLG, SHOX, SIRPA, SLC22A6, SLC22A8, SLC40A1, SLC46A1, SLC4A1, SMPD1, SNCA, SPAST, SPINT2, SQSTM1, SRC,
ST6GAL1, STIM1, SUMO1, SYK, TACC3, TACR1, TFRC, TIGIT, TLN1, TLR4, TMPRSS2, TNF, TNFRSF1A, TSC2, UBR5, UMOD, VCL, VEGFA, VPS39, WAS, WASF2, XRCC1, YWHAQ
